PMC6985164-41598 2020 58290 MOESM3 ESM.xlsx-protein Up In SNF Subtype1-Hugo Symbol
Homo sapiens, Enrichr library Rummagene signatures

Study: PMC6985164
Set type: gene sets mined from supplementary tables of open-access papers
Resource: https://rummagene.com/

Labelled up (50):
ACACA, ADAR, ARAF, BAP1, BIRC2, BRAF, BRD4, CCNE1, CDH1, CHEK2, CLDN7, COG3, CTNNA1, CTNNB1, DIABLO, EEF2, EEF2K, EIF4G1, EPPK1, ERBB2, ERBB3, ERCC1, GAB2, GAB4, IGFBP2,
INPP4B, JAK2, KDR, MSH2, MTOR, PARP1, PDCD4, PDK1, PRKAA1, PRKCA, PTEN, RAB25, RBM15, RPS6, RPS6KA1, SQSTM1, SRC, STAT5A, SYK, TP53BP1, TSC1, TSC2, TUBA1B, XRCC5, YBX1
